actin filament bundle assembly
Drosophila melanogaster, Gene Ontology annotations

The assembly of actin filament bundles; actin filaments are on the same axis but may be oriented with the same or opposite polarities and may be packed with different levels of tightness.

Identifier: GO:0051017
Parent terms: is a cellular component assembly; is a actin filament bundle organization
Child terms with annotated genes: contractile actin filament bundle assembly (2); parallel actin filament bundle assembly (3)
Aspect: biological process
Evidence codes: IBA biological aspect of ancestor; IDA direct assay; IEA electronic annotation; IMP mutant phenotype

Genes annotated directly (19):
- Actn (alpha actinin): involved in, IMP PMID:1734023
- bnk (bottleneck): involved in, IDA (part of syncytial embryo cellularization) PMID:31253650
- Csk (C-terminal Src kinase): involved in, IEA
- ctp (cut up): involved in, IMP PMID:15829565
- DAAM (Dishevelled Associated Activator of Morphogenesis): involved in, IMP PMID:16469972
- f (forked): involved in, IMP PMID:14517310; IBA
- FER (FER tyrosine kinase): involved in, IMP PMID:16831834
- Fim (Fimbrin): involved in, IEA; IBA
- IRSp53 (Insulin receptor substrate 53 kDa): involved in, IBA
- jvl (javelin-like): involved in, IMP PMID:14517310
- Mtl (Mig-2-like): involved in, IMP PMID:15936337
- Rac1 (Rac1): involved in, IMP PMID:15936337; IEA
- Rac2 (Rac2): involved in, IMP PMID:15936337; IEA
- Rho1 (Rho1): involved in, IMP PMID:12402048
- Sb (Stubble): involved in, IMP PMID:14517310
- sn (singed): involved in, IMP PMID:14517310; IMP PMID:15917291; IMP PMID:22564415; IBA
- Src42A (Src oncogene at 42A): involved in, IMP PMID:16831834; IEA
- Src64B (Src oncogene at 64B): involved in, IEA
- wash (washout): involved in, IDA PMID:19633175

Further genes annotated to more specific terms (3):
ed, jv, Tm1
